pancreatic A cell differentiation
Xenopus laevis, Gene Ontology annotations

The process in which relatively unspecialized cells acquire specialized structural and functional features of a pancreatic A cell. A pancreatic A cell is a cell in the pancreas that secretes glucagon.

Identifier: GO:0003310
Synonyms: pancreatic alpha cell differentiation
Parent terms: is a enteroendocrine cell differentiation; part of endocrine pancreas development
Child terms with annotated genes: pancreatic A cell development (2)
Aspect: biological process
Evidence codes: ISS sequence or structural similarity

Genes annotated directly (1):
- insm1.L (insulinoma associated 1 L homeolog): acts upstream of or within, ISS

Further genes annotated to more specific terms (2):
- pax6.L (paired box 6 L homeolog)
- pax6.S (paired box 6 S homeolog)
